embryonic gnathal segment
Drosophila melanogaster, Alliance of Genome Resources curated wild-type expression

Any gnathal segment of the embryo.

Identifier: FBbt:00000162
Parent terms: is a gnathal segment; is a embryonic head segment
Child terms with annotated genes: embryonic mandibular segment (26); embryonic maxillary segment (79); embryonic labial segment (24); embryonic gnathal neuromere (2)

Genes expressed here (15):
- apt (apontic): (embryonic stage 10, northern) PMID:9310327; (embryonic stage 9, northern) PMID:9310327
- Con (Connectin): (embryonic stage, RNA in situ) PMID:1363542
- disco (disconnected): (embryonic stage 13, immunohistochemistry) PMID:10525342
- dpp (decapentaplegic): (embryonic stage 10, RNA in situ) PMID:8167377; (embryonic stage 11, RNA in situ) PMID:8167377; 1 more
- Dredd (Death related ced-3/Nedd2-like caspase): (embryonic stage 11, RNA in situ) PMID:9740659
- Egfr (Epidermal growth factor receptor): (embryonic stage 11, RNA in situ) PMID:1674921; (embryonic stage 13, RNA in situ) PMID:1674921; 2 more
- en (engrailed): (embryonic stage 8, immunohistochemistry) PMID:3935318
- Kal1 (Kallmann syndrome 1): (embryonic stage 15, RNA in situ) PMID:15533820; (embryonic stage 14, RNA in situ) PMID:15533820
- lbe (ladybird early): (embryonic stage 10, immunohistochemistry) PMID:9006070; (embryonic stage 11, immunohistochemistry) PMID:9006070
- oaf (out at first): (embryonic stage 11, in situ reporter) PMID:7768442
- Rfx (Rfx): (embryonic stage 10, RNA in situ) PMID:10767550; (embryonic stage 11, RNA in situ) PMID:10767550
- Taldo (Transaldolase): (embryonic stage 12, immunohistochemistry) PMID:12459274
- tgo (tango): (embryonic stage, RNA in situ) PMID:10433921
- tld (tolloid): (embryonic stage 8, in situ reporter) PMID:8264640
- vri (vrille): (embryonic stage 12, immunohistochemistry) PMID:20507356

Further genes annotated to more specific terms (88):
Agps, al, amos, aop, aos, ap, ase, Atg13, ato, B-H1, bab1, bru3, btd, CG10064, CG11409, CG11883, CG12911, CG14253, CG14868, CG18675, CG31036, CG32137, CG33111, CG3618, CG3961,
CG4133, CG6569, CG6847, CG7300, CG7381, CG9135, ChT, cnc, Cp110, cpo, Cpr65Ec, DCX-EMAP, Dfd, Dll, Dnaaf6, dnd, fd96Ca, Flo1, FucT6, gcm2, Gdi, HGTX, hth, IFT46, jing,
kn, kraken, KrT95D, lab, Lim1, Lk, Mip, NetB, nw, Obp56b, Obp56e, Obp56g, onecut, Optix, ovo, pb, Picot, prd, pros, qsm, Rab3, rau, rn, rpr, rst,
Scr, sens, shg, slp1, SP1029, spas, ss, sv, TfAP-2, toe, trh, TwdlE, twz
